GO term: spindle pole
Species: Caenorhabditis elegans
Database: Gene Ontology annotations
Description: Either of the ends of a spindle, where spindle microtubules are organized; usually contains a microtubule organizing center and accessory molecules, spindle microtubules and astral microtubules.
Identifier: GO:0000922
Parent terms: is a cellular anatomical structure; part of spindle
Child terms with annotated genes: spindle pole centrosome (5); meiotic spindle pole (3); mitotic spindle pole (9)
Aspect: cellular component
Evidence codes: IBA biological aspect of ancestor; IDA direct assay; IEA electronic annotation; NAS non-traceable author statement

Genes annotated directly (15):
- aspm-1 (Calponin-homology (CH) domain-containing protein): is active in, IBA | located in, IDA PMID:19219036
- bmk-1 (Kinesin-like protein): located in, IDA PMID:17580072
- dhc-1 (Dynein heavy chain, cytoplasmic): located in, IDA PMID:19219036
- kbp-1 (KNL (kinetochore null) Binding Protein): located in, NAS PMID:17129783
- kbp-2 (Mediator of RNA polymerase II transcription subunit 21): located in, NAS PMID:17129783
- klp-18 (Kinesin motor domain-containing protein): located in, IDA PMID:12937278
- knl-3 (Kinetochore NuLl): located in, NAS PMID:17129783
- lin-5 (Spindle apparatus protein lin-5): located in, IDA PMID:19219036
- mei-1 (Meiotic spindle formation protein mei-1): located in, IDA PMID:10809666; IEA
- mei-2 (Meiotic spindle formation protein 2): located in, IDA PMID:10809666; IEA
- mis-12 (uncharacterized protein): located in, NAS PMID:17129783
- ooc-5 (Torsin-like protein): located in, IDA PMID:11714689
- pals-37 (Protein containing ALS2cr12 (ALS2CR12) signature): is active in, IBA | located in, IEA
- tac-1 (Transforming acid coiled-coil-containing protein 1): located in, IDA PMID:12956950; IEA
- zyg-9 (Zygote defective protein 9): is active in, IBA | located in, IDA PMID:10085292; IDA PMID:9606208; IEA

Genes annotated directly: is active in, IBA (8):
- plk-2 (Serine/threonine-protein kinase plk-2)
- wdr-62 (Cep57 centrosome microtubule-binding domain-containing protein;Protein kinase domain-containing protein;WD Repeat protein;WD_REPEATS_REGION domain-containing protein)
- air-2 (Aurora/IPL1-related protein kinase 2)
- plk-1 (Serine/threonine-protein kinase plk-1)
- plk-3 (Serine/threonine-protein kinase plk-3)
- air-1 (Aurora kinase)
- F54A3.2 (TOG domain-containing protein)
- dnc-1 (Dynactin subunit 1;Dynein associated protein domain-containing protein)

Genes annotated directly: located in, IEA (11):
C54G6.2 gip-1 klp-7 mop-25.2 pam-1 pph-6 rec-8 rmd-1 saps-1 spdl-1 sup-35

Complexes and other annotated entities (2):
- Kinetochore Mis12 complex: located in, NAS PMID:17129783
- Katanin complex: located in, IDA PMID:10809666

Further genes annotated to more specific terms (9):
F33H2.6 tpxl-1 rmd-3 ubxn-2 rmd-2 zyg-8 rmd-6 top-1 C16C8.18
